Cell type: Undifferentiated epithelia, NA
Species: Homo sapiens
Database: singleCellBase
Papers: Colonic epithelial cell diversity in health and inflammatory bowel disease
Tissue: NA

Markers, PMID 30814735 (6):
CXCL1, CXCL2, CXCL3, HSPA6, ITGB8, RNF186
